TG(20:3(5Z,8Z,11Z)/14:1(9Z)/18:3(9Z,12Z,15Z))
Homo sapiens, Harmonizome dataset HMDB Metabolites of Enzymes

Link: http://www.hmdb.ca/metabolites/HMDB51006
Set type: metabolite
Association: protein-metabolite associations by manual literature curation
Measurement: association by literature curation

Genes (34):
CEL, PNPLA3, APOE, LIPA, APOB, MGLL, LIPF, LIPE, PNLIPRP2, LIPC, CD36, MTTP, CPT1A, APOA5, MOGAT2, PLB1, DGAT1, P4HB, APOA1, APOA4, SLC27A1, CPT2, APOC3, PNPLA4, MOGAT1,
CES1, PNLIPRP1, MOGAT3, LIPG, CETP, PNLIP, DGAT2, CPT1B, LPL
